# hypertrophic cardiomyopathy 26

Organism: Rattus norvegicus
Source: Alliance of Genome Resources disease annotations
Evidence codes: IEA electronic annotation

A familial hypertrophic cardiomyopathy that has material basis in heterozygous mutation in the FLNC gene on chromosome 7q32.

Associated genes (1):
- Flnc (filamin C): implicated via orthology, IEA based on FLNC (Hsa)

Identifier: DOID:0110327
Synonyms: CMH26; familial hypertrophic cardiomyopathy 26
Parent terms: is a familial hypertrophic cardiomyopathy; is a restrictive cardiomyopathy
